Disease: Colorectal Neoplasms
Species: Mus musculus
Database: Rat Genome Database disease ontology annotations
Description: Tumors or cancer of the COLON or the RECTUM or both. Risk factors for colorectal cancer include chronic ULCERATIVE COLITIS; FAMILIAL POLYPOSIS COLI; exposure to ASBESTOS; and irradiation of the CERVIX UTERI.
Identifier: DOID:9008443
Synonyms: colorectal neoplasm; colorectal tumor; colorectal tumors
Parent terms: is a rectal disease; is a colonic disease; is a Intestinal Neoplasms
Child terms with annotated genes: familial adenomatous polyposis (35); colorectal adenoma (28); mismatch repair cancer syndrome (13); rectal benign neoplasm (18); Lynch syndrome (60); Colonic Neoplasms (3356); colorectal cancer (4202)
Further genes annotated only to more specific terms: 4151
Evidence codes: IAGP association of genotype and phenotype; IDA direct assay; IMP mutant phenotype; ISO sequence orthology

Genes annotated directly (309):
- Cd9: ISO from CTD PMID:24836286
- Akr1b10: ISO from CTD PMID:17597105
- Foxl2: ISO from CTD PMID:17892325
- Cdh5: ISO from CTD PMID:18507500
- Kdm2a: ISO from CTD PMID:25944804
- Ly96: ISO from CTD PMID:22180778
- Dpagt1: ISO from CTD PMID:25944804
- Arid1a: ISO from CTD PMID:27941798
- Cnppd1: ISO from CTD PMID:25944804
- Ipp: ISO from CTD PMID:25944804
- Il6 (interleukin 6): treatment, ISO PMID:31666482
- Il21: ISO PMID:28483840
- Boll: ISO from CTD PMID:17892325
- Grem1: ISO from CTD PMID:18084292
- Sh3tc1: ISO from CTD PMID:21278247
- Msh2: ISO PMID:11900875; ISO from CTD PMID:18949393
- Abca9: ISO from CTD PMID:22294766
- Pla2g2a: ISO from CTD | susceptibility, IAGP PMID:7781071
- Cdkn2a: ISO from CTD PMID:31004929
- Abcc6: ISO from CTD PMID:22294766
- Spint1: ISO PMID:16820046
- Zyx: ISO from CTD PMID:30697742
- Fbln2: ISO from CTD PMID:17892325
- Aldh2: ISO from CTD PMID:16332725
- Chek2: ISO from CTD PMID:12690581
- Hnrnph1 (heterogeneous nuclear ribonucleoprotein H1): severity, ISO PMID:21194727
- Gpx4: ISO from CTD PMID:18850177
- Mir26b: ISO from CTD PMID:23922874
- Abca3: ISO from CTD PMID:22294766
- Pparg: ISO from CTD PMID:16489531
- Rasl11a (RAS-like, family 11, member A): ISO from CTD PMID:30224643
- Evl (Ena-vasodilator stimulated phosphoprotein): ISO from CTD PMID:18507500
- Pik3r3: ISO PMID:21978709
- Bmp2 (bone morphogenetic protein 2): ISO from CTD PMID:30510241
- Cbx5: ISO from CTD PMID:25944804
- Igf2: ISO from CTD PMID:12637750
- Hapln1: ISO from CTD PMID:21278247
- Cdh22: ISO from CTD PMID:25944804
- Smad7: ISO from CTD PMID:17934461
- Cxcl15: ISO from CTD PMID:20065508
- Cyp2a5: ISO from CTD PMID:17683511
- Ptprd: ISO from CTD PMID:18507500
- Nap1l1: ISO PMID:12384809
- Mbd4: severity, ISO PMID:18097604 | susceptibility, ISO PMID:19469655
- Abcg1: ISO from CTD PMID:22294766
- Dpyd: ISO from CTD PMID:15222106
- Abcc1: ISO from CTD PMID:22294766
- Prom1 (prominin 1): ISO from CTD PMID:18829568
- Strap: ISO from CTD PMID:15720808
- Cdh7: ISO from CTD PMID:16015041
- Tlr4: ISO from CTD PMID:16879199
- Tfrc: ISO from CTD PMID:16111806
- Bmp4 (bone morphogenetic protein 4): ISO from CTD PMID:19011631
- Abcc2: ISO from CTD PMID:22294766
- Anp32a: ISO from CTD PMID:25944804
- Fen1: ISO from CTD PMID:24836286
- Abcb6: ISO from CTD PMID:22294766
- Esr2: ISO from CTD PMID:15954165
- Sod2: ISO from CTD PMID:10853026 | onset, ISO PMID:11836586
- Dnmt3b (DNA methyltransferase 3B): susceptibility, ISO PMID:18662374; ISO PMID:19843671
- Smad9: ISO from CTD PMID:30510241
- Vti1a: ISO from CTD PMID:21892161
- Ctbp1: ISO from CTD PMID:17028196
- Smad4: ISO from CTD PMID:16144935
- Epha1: ISO from CTD PMID:19277044
- Col7a1: ISO from CTD PMID:18507500
- Nme2: ISO from CTD PMID:15814641
- Abcb10: ISO from CTD PMID:22294766
- Mir106b: ISO from CTD PMID:22510560
- Dot1l: ISO from CTD PMID:31888761
- Nt5c: ISO from CTD PMID:15814641
- Ackr3: ISO from CTD PMID:22180778
- Tyms: ISO PMID:10523711; ISO from CTD PMID:15222106
- Braf: ISO PMID:18098337; ISO from CTD PMID:18718023
- Mapk3: ISO PMID:10323886
- Ppox: ISO from CTD PMID:25944804
- Abcd2: ISO from CTD PMID:22294766
- Kdm4b: severity, ISO PMID:22345654
- Jph3: ISO from CTD PMID:17892325
- Paip2: ISO from CTD PMID:25944804
- Abcc5: ISO from CTD PMID:22294766
- Tlr2: ISO from CTD PMID:16879199
- Tet2: ISO from CTD PMID:30510241
- Fads2: ISO from CTD PMID:24836286
- Eif3h: ISO from CTD PMID:18372905
- Ptgs2: ISO from CTD PMID:10485483
- Sfxn1 (sideroflexin 1): ISO from CTD PMID:25944804
- Ehmt2: susceptibility, ISO PMID:19843671
- Abcg2: ISO from CTD PMID:21544799
- Runx3: ISO PMID:16080503
- Kdr (kinase insert domain protein receptor): ISO from CTD PMID:20346928
- Tgfb2: ISO PMID:22532293
- Ggh (gamma-glutamyl hydrolase): ISO from CTD PMID:15814641
- Ung: ISO from CTD PMID:15814641
- Lgr6: ISO from CTD PMID:18507500
- Sesn2: ISO from CTD PMID:31054940
- Pheta1: ISO from CTD PMID:25944804
- Abca4: ISO from CTD PMID:22294766
- Arnt: ISO from CTD PMID:21081473
- Gapdh: ISO from CTD PMID:25944804
- Apc2: ISO from CTD PMID:18507500
- Fat1: ISO from CTD PMID:23354438
- Abca5: ISO from CTD PMID:22294766
- Tgfb1: ISO from CTD PMID:24836286
- Xaf1: ISO from CTD PMID:17570219
- Nme1: ISO from CTD PMID:15814641
- Pold1: ISO from CTD PMID:23263490; ISO PMID:30086056
- Ntng1: ISO from CTD PMID:21278247
- Rnf43: ISO from CTD PMID:25344691
- Ret: ISO from CTD PMID:18507500
- Atp7b: ISO from CTD PMID:19296535
- Casp8: ISO from CTD PMID:17450141
- Mapk1: ISO PMID:10323886
- Nampt: ISO from CTD PMID:23922874
- Syne1: ISO from CTD PMID:18507500
- Abcd3: ISO from CTD PMID:22294766
- Selenop: ISO from CTD PMID:18483336
- Birc5: ISO from CTD PMID:16364925
- Ca12: ISO PMID:15849821
- Igfbp3: ISO from CTD PMID:21278247
- Gpnmb: ISO from CTD PMID:18507500
- Cables1: ISO from CTD PMID:17982127
- Tgfbr1: ISO from CTD PMID:18703712
- Sfrp2: ISO from CTD PMID:17923031
- Ccnd2: ISO from CTD PMID:30510241
- Hnrnpa1: ISO PMID:21194727
- Exo1: ISO from CTD PMID:17656264
- Mlh3: ISO from CTD PMID:17656264
- Sox17: ISO from CTD PMID:18413743
- Hoxd1: ISO from CTD PMID:17892325
- Mir130b (microRNA 130b): ISO from CTD PMID:22510560
- Alb: disease progression, ISO PMID:16965244
- Met: ISO PMID:9815967
- Boc: ISO from CTD PMID:30510241
- Trpm7: ISO from CTD PMID:17823441
- Cdh1: ISO from CTD PMID:10072428
- Abcd4: ISO from CTD PMID:22294766
- Klf2: ISO from CTD PMID:30510241
- Nrcam: ISO from CTD PMID:18507500
- Rbm38: ISO from CTD PMID:34453780
- Chd5: ISO from CTD PMID:21278247
- Rhpn2: ISO from CTD PMID:19011631
- Dclk1: ISO from CTD PMID:23202126
- Lpar1: ISO from CTD PMID:30510241
- Nusap1 (nucleolar and spindle associated protein 1): ISO from CTD PMID:25944804
- Cabyr: ISO from CTD PMID:17892325
- Rnf182: ISO from CTD PMID:18507500
- Dhfr: ISO from CTD PMID:15814641
- Gstm1: ISO from CTD PMID:20878130 | susceptibility, ISO PMID:23946381
- Ctnnb1: ISO from CTD PMID:10965019; ISO PMID:18432252
- Pms2: ISO PMID:11900875
- Cyp1b1: ISO from CTD PMID:20878130
- Pdcd1: ISO PMID:24165459
- Trim28: ISO from CTD PMID:30510241
- Zkscan3: ISO from CTD PMID:18519692
- Mtdh: ISO from CTD PMID:29315995
- Mmp3: susceptibility, ISO PMID:17125518
- Sfrp1: ISO from CTD PMID:17923031
- Grid1 (glutamate receptor, ionotropic, delta 1): ISO from CTD PMID:21278247
- Sult2b1: ISO from CTD PMID:29766219
- Etv1: ISO from CTD PMID:30224643
- Myc: ISO from CTD PMID:30510241
- Ccl20: treatment, IDA PMID:14500387
- Zfp36l2: ISO from CTD PMID:25944804
- Ercc2: ISO from CTD PMID:18267032
- Akt1: ISO from CTD; ISO PMID:18955974
- Selenbp1: ISO from CTD PMID:18435490
- Pax8: ISO from CTD PMID:26075790
- Nqo1: ISO from CTD PMID:20593958
- Slc22a15: ISO from CTD PMID:21278247
- Fhl3 (four and a half LIM domains 3): ISO from CTD PMID:30510241
- Il6st (interleukin 6 signal transducer): ISO from CTD PMID:19223499
- Amacr: ISO from CTD PMID:17684125
- Tcerg1l: ISO from CTD PMID:21278247
- Nxn: ISO from CTD PMID:24836286
- Pon1: ISO from CTD PMID:31004929
- Atox1: ISO from CTD PMID:31961892
- Serpinb5 (serine (or cysteine) peptidase inhibitor, clade B, member 5): ISO from CTD PMID:16331619
- Zfas1: ISO from CTD PMID:35072892
- Abcb11: ISO from CTD PMID:22294766
- Gucy1a2: ISO from CTD PMID:18507500
- Mir93: ISO from CTD PMID:22510560
- Ifna2: ISO from CTD PMID:8026229
- Axin2: ISO from CTD; ISO PMID:18432252
- Klf5: ISO from CTD PMID:30510241
- Cftr: ISO from CTD PMID:22294766
- Abca1: ISO from CTD PMID:22294766
- Pycard: ISO from CTD PMID:17986858
- Tfpi2: ISO from CTD PMID:19435926
- Tcn2: ISO from CTD PMID:17389618
- Msh6: ISO PMID:11900875
- Tcf7l2: ISO from CTD PMID:21892161
- Gstm5 (glutathione S-transferase, mu 5): ISO from CTD PMID:17892325
- Calr: ISO from CTD PMID:17187072
- Umps: ISO from CTD PMID:15814641
- Chd1: ISO from CTD PMID:30510241
- Dcc: ISO from CTD PMID:15365072
- Ppm1e: ISO from CTD PMID:21278247
- Neurl1a: ISO from CTD PMID:17892325
- Fos: treatment, IDA PMID:11481418; ISO PMID:9781601
- Tnfsf13: ISO from CTD PMID:18423122
- Flnc: ISO from CTD PMID:21278247
- Mmp1b: ISO from CTD PMID:23548910 | severity, ISO PMID:11489811
- Ppp1r9b: severity, ISO PMID:23729363
- Sp1: ISO from CTD PMID:35072892
- Pgm1 (phosphoglucomutase 1): ISO from CTD PMID:25944804
- Donson: ISO from CTD PMID:25944804
- Cacul1: ISO from CTD PMID:25944804
- Slco2a1: ISO from CTD PMID:30510241
- Kras (Kras proto-oncogene, GTPase): IDA PMID:25280562; ISO from CTD PMID:20565773; ISO PMID:23640097
- Abca8b (ATP-binding cassette, sub-family A member 8b): ISO from CTD PMID:22294766
- Gnb5: ISO from CTD PMID:25944804
- Sparc: ISO from CTD PMID:18458674
- Ercc1: severity, ISO PMID:16144923 | susceptibility, ISO PMID:24531312
- Maf: ISO from CTD PMID:30510241
- Postn: ISO from CTD PMID:15731169
- Gnb4: ISO from CTD PMID:17892325
- Abce1: ISO from CTD PMID:22294766; ISO PMID:22294766
- Kdm5b: severity, ISO PMID:23354547
- Trp53: ISO from ClinVar PMID:10089074; ISO from CTD PMID:12645814; ISO from GAD PMID:15118671; 4 more
- Gucy2c: ISO from CTD PMID:17155897
- Scg5: ISO from CTD PMID:18084292
- Txnrd1: ISO from CTD PMID:18483336
- Parp1: ISO from CTD PMID:27694308
- Mtrr: ISO from CTD PMID:16985020
- Abca12 (ATP-binding cassette, sub-family A member 12): ISO from CTD PMID:22294766
- Pik3cg: IMP PMID:20004201
- Smad3: ISO from CTD PMID:30510241
- Mthfr: ISO from CTD PMID:15608557
- Cyp1a2: ISO from CTD PMID:21081473
- Dact1: ISO from CTD PMID:30510241
- Mmp2: ISO from CTD PMID:18507500 | treatment, ISO PMID:23149858
- Zfp74: ISO from CTD PMID:21278247
- Icam5: ISO from CTD PMID:18507500
- Eya4: ISO from CTD PMID:21278247
- Ppp1r14a: ISO from CTD PMID:17892325
- Pecam1 (platelet/endothelial cell adhesion molecule 1): IDA PMID:21702037
- Mug5: ISO from CTD PMID:21278247
- Odc1: ISO from CTD PMID:21930798
- Mmp9: treatment, ISO PMID:23149858
- Sfrp5: ISO from CTD PMID:17923031
- Fbn2: ISO from CTD PMID:21278247
- Sult1a1: onset, ISO PMID:11692076
- Ing4: ISO from CTD PMID:27806345
- Mlh1: ISO PMID:11900875; ISO from CTD PMID:18497967
- Fads1: ISO from CTD PMID:24836286
- Trp63: ISO from CTD PMID:15875781
- Mki67: ISO from CTD PMID:12645814
- Mmp1a (matrix metallopeptidase 1a (interstitial collagenase)): severity, ISO PMID:11489811
- Pole: ISO from CTD PMID:23263490; ISO PMID:30086056
- Abcb5: ISO from CTD PMID:22294766
- Abca13: ISO from CTD PMID:22294766
- Zmiz1: ISO from CTD PMID:24836286
- Lgr5: ISO from CTD PMID:25280562
- Hhip: ISO from CTD PMID:30510241
- Nr4a2: ISO from CTD PMID:16293616
- Mir20a: ISO PMID:30589041
- Calcoco2: ISO from CTD PMID:25944804
- Stip1: ISO from CTD PMID:33766539
- Prkce: ISO from CTD PMID:7705931
- Tk1: ISO from CTD PMID:15814641
- Ache: ISO from CTD PMID:31004929
- F7: severity, ISO PMID:22166631
- Hoxd9: ISO from CTD PMID:26075790
- Zfp367: ISO from CTD PMID:34351699
- Prkcb: ISO from CTD PMID:7705931
- Axin1: ISO PMID:18432252
- Satb2: ISO from CTD PMID:30510241
- Tmem238l (transmembrane protein 238 like): ISO from CTD PMID:30510241
- Aurka: ISO from CTD PMID:24976383
- Lrrc3b: ISO from CTD PMID:18815942
- Sfrp4: ISO from CTD PMID:17923031
- Egfr: ISO from CTD PMID:17575224
- Lama1: ISO from CTD PMID:21278247
- Mir346: ISO from CTD PMID:34773443
- Abcc3: ISO from CTD PMID:22294766
- Zfp292: ISO from CTD PMID:25559195
- Abcc4: ISO from CTD PMID:22294766
- Abcc8: ISO from CTD PMID:22294766
- Apc: ISO from CTD PMID:12907644; ISO from GAD PMID:15118671; ISO PMID:18432252
- Pms1: ISO PMID:11900875
- Abcb1a: ISO from CTD PMID:22294766
- Bcl2: ISO from CTD PMID:18949393
- Gata5: ISO from CTD PMID:19509152
- Gata4: ISO from CTD PMID:19509152
- Fpgs: ISO from CTD PMID:15814641
- Pmm2: ISO from CTD PMID:25944804
- Yap1: ISO from CTD PMID:30510241
- Csf2: ISO from CTD PMID:15289873
- Rrm2: ISO from CTD PMID:15814641
- Snrpf: ISO PMID:23799036
- Tnfsf10 (tumor necrosis factor (ligand) superfamily, member 10): ISO from CTD PMID:17273769
- Grin2a: ISO from CTD PMID:17922030
- Abcb4: ISO from CTD PMID:22294766
- Stard8 (StAR related lipid transfer domain containing 8): ISO from CTD PMID:18507500
- Efemp1: ISO from CTD PMID:17892325
- Cd109: ISO from CTD PMID:18507500
- Ifna1: ISO from CTD PMID:15289873
- Pold3 (polymerase (DNA-directed), delta 3, accessory subunit): ISO from CTD PMID:22634755
- Cd226: ISO from CTD PMID:16015041
- Tnf: ISO from CTD PMID:23431386
- Wif1 (Wnt inhibitory factor 1): ISO from CTD PMID:17923031
- Ccr5: ISO from CTD PMID:35072892
- Prkd1 (protein kinase D1): ISO from CTD PMID:21278247
- Ercc5: ISO from CTD PMID:34182385
- Slc19a1: ISO from CTD PMID:16963246
- Abca6: ISO from CTD PMID:22294766
- Dnmt1 (DNA methyltransferase 1): treatment, ISO PMID:23717604
- Tymp: ISO from CTD PMID:15706408

Genes annotated directly: ISO from CTD (17):
Bax, Bub1, Bub1b, Ccnd1, Dlc1, Ep300, Fgfr3, Flcn, Galnt12, Mcc, Nras, Pdgfrl, Pik3ca, Ptpn12, Ptprj, Rad54b, Src

Shown not to apply (1):
- Gstm1 : no association, ISO PMID:8824506
